Organism: Xenopus tropicalis
Source: Gene Ontology annotations
Aspect: molecular function
Evidence codes: IBA biological aspect of ancestor; IEA electronic annotation

Genes annotated directly (1):
- mmachc (metabolism of cobalamin associated C): enables, IEA; IBA

GO term: cyanocobalamin reductase (cyanide-eliminating) (NADP+) activity
Catalysis of the reaction: cob(I)alamin + hydrogen cyanide + NADP+ = cyanocob(III)alamin + H+ + NADPH.
Identifier: GO:0033787
Parent terms: is a oxidoreductase activity, acting on metal ions, NAD or NADP as acceptor
